Organism: Homo sapiens
Source: miEAA, miRTarBase mature

microRNAs (50):
- hsa-miR-1227-5p
- hsa-miR-124-3p
- hsa-miR-128-1-5p
- hsa-miR-128-2-5p
- hsa-miR-1296-3p
- hsa-miR-15a-5p
- hsa-miR-15b-5p
- hsa-miR-16-5p
- hsa-miR-195-5p
- hsa-miR-19a-3p
- hsa-miR-19b-3p
- hsa-miR-20a-5p
- hsa-miR-21-5p
- hsa-miR-214-3p
- hsa-miR-218-5p
- hsa-miR-28-5p
- hsa-miR-2861
- hsa-miR-30a-5p
- hsa-miR-3139
- hsa-miR-3151-5p
- hsa-miR-3619-5p
- hsa-miR-424-5p
- hsa-miR-4270
- hsa-miR-4441
- hsa-miR-4456
- hsa-miR-4481
- hsa-miR-4512
- hsa-miR-4743-5p
- hsa-miR-4745-5p
- hsa-miR-497-5p
- hsa-miR-541-3p
- hsa-miR-5571-3p
- hsa-miR-6081
- hsa-miR-6510-5p
- hsa-miR-654-5p
- hsa-miR-6731-5p
- hsa-miR-6742-5p
- hsa-miR-6754-5p
- hsa-miR-6760-5p
- hsa-miR-6762-5p
- hsa-miR-6769a-5p
- hsa-miR-6769b-5p
- hsa-miR-6781-5p
- hsa-miR-6838-5p
- hsa-miR-6845-5p
- hsa-miR-6877-5p
- hsa-miR-708-5p
- hsa-miR-761
- hsa-miR-8085
- hsa-miR-92a-2-5p

microRNA set: MAP2K3
